Organism: Homo sapiens
Source: Enrichr library Rummagene signatures
Set type: gene sets mined from supplementary tables of open-access papers
Resource: https://rummagene.com/

Labelled up (27):
- CRHR1 (corticotropin releasing hormone receptor 1)
- PEBP4 (phosphatidylethanolamine binding protein 4)
- RRP9 (ribosomal RNA processing 9, U3 small nucleolar RNA binding protein)
- DTL (denticleless E3 ubiquitin protein ligase adapter)
- RAC3 (Rac family small GTPase 3)
- HEXIM2 (HEXIM P-TEFb complex subunit 2)
- HSD11B1 (hydroxysteroid 11-beta dehydrogenase 1)
- SLC16A14 (solute carrier family 16 member 14)
- FABP7 (fatty acid binding protein 7)
- ANP32CP (acidic nuclear phosphoprotein 32 family member C, pseudogene)
- DTWD1 (DTW motif tRNA-uridine aminocarboxypropyltransferase 1)
- PAWR (pro-apoptotic WT1 regulator)
- NADK (NAD kinase)
- VPS26C (VPS26 endosomal protein sorting factor C)
- SH3YL1 (SH3 and SYLF domain containing 1)
- NEK3 (NIMA related kinase 3)
- ANP32A (acidic nuclear phosphoprotein 32 family member A)
- LINC02210-CRHR1 (LINC02210-CRHR1 readthrough)
- POLDIP2 (DNA polymerase delta interacting protein 2)
- SWAP70 (switching B cell complex subunit SWAP70)
- MBTD1 (mbt domain containing 1)
- PPP1R9B (protein phosphatase 1 regulatory subunit 9B)
- LCP2 (lymphocyte cytosolic protein 2)
- TRPC1 (transient receptor potential cation channel subfamily C member 1)
- RNF114 (ring finger protein 114)
- KCNQ4 (potassium voltage-gated channel subfamily Q member 4)
- ARHGAP36 (Rho GTPase activating protein 36)

Set: PMC8931935-JCB 202104022 DataS2.xlsx-Venn Up-Unchanged correlation-Common To Our Bioset And Atrophy But Not In Others
Study: PMC8931935
